Organism: Homo sapiens
Source: Harmonizome dataset HMDB Metabolites of Enzymes
Set type: metabolite
Association: protein-metabolite associations by manual literature curation
Measurement: association by literature curation

Genes (80):
ACAP1, ASAP1, ATP10A, ATP10B, ATP10D, ATP11A, ATP11B, ATP11C, ATP8A1, ATP8A2, ATP8B1, ATP8B2, ATP8B3, ATP8B4, ATP9A, CAVIN2, INPP5D, INPPL1, PIGA, PIGB, PIGC, PIGF, PIGG, PIGH, PIGL,
PIGM, PIGN, PIGO, PIGQ, PIGS, PIGT, PIGU, PIGV, PIGW, PIGX, PIGY, PIGZ, PIK3C3, PIK3CA, PIK3CB, PIK3CD, PIK3CG, PIP4P1, PIP4P2, PISD, PITPNA, PITPNB, PITPNC1, PITPNM1, PITPNM2,
PITPNM3, PLA1A, PLCB1, PLCB2, PLCB3, PLCB4, PLCD1, PLCD3, PLCD4, PLCE1, PLCG1, PLCG2, PLCH1, PLCH2, PLCXD1, PLCXD2, PLCXD3, PLCZ1, PLEKHA8, PLSCR1, PLSCR2, PLSCR3, PLSCR4, PLSCR5, PLTP,
PREX1, PTDSS1, PTDSS2, PTEN, TPTE2

Gene list: PIP(18:3(6Z,9Z,12Z)/18:1(9Z))
Link: http://www.hmdb.ca/metabolites/HMDB09995
